DGIdb Drug Targets 2026
Organism: Homo sapiens
Source: Harmonizome
Sets of proteins targeted by drugs by data aggregation

## TRIMEPRAZINE
Genes: HRH1

## PO-322
Genes: SGK1

## ACT-462206
Genes: HCRTR1, HCRTR2

## SLX-4090
Genes: MTTP, P4HB

## SL-176
Genes: PPM1D

## PEROSPIRONE
Genes: DRD4, DRD3, DRD2

## DOXYCYCLINE CALCIUM
Genes: MMP7, MMP8, MMP13, MMP1

## TUG-770
Genes: FFAR1

## PICEID
Genes: POLB

## BUTAMBEN PICRATE
Genes: TRPV4, TRPA1

## BPH-608
Genes: GGPS1

## ROXARSONE
An organoarsonic acid where the organyl group is 4-hydroxy-3-nitrophenyl. (Chemical Entities of Biological Interest Ontology, CHEBI_35817)
Genes: KDM4A

## CYANIDIN
Genes: F2

## GR 125,743
Genes: HTR1A

## ATN-161
Genes: ITGA5, ITGB1, ITGB3, ITGAV

## TYK2 INHIBITOR 18 [WO2023227946]
Genes: TYK2

## MCC950
Genes: NLRP3

## 7Β, 25-DIHYDROXYCHOLESTEROL
Genes: GPR183

## CP-775146
Genes: PPARA

## UCM 454
Genes: MTNR1B

## OCTOPAMINE
Octopamine is a biogenic phenylethanolamine, which has been found to act as a neurotransmitter, neurohormone or neuromodulator in invertebrates. (Chemical Entities of Biological Interest Ontology, CHEBI_17134)
Genes: HTR3A, TAAR1

## VINPOCETINE
Genes: PDE1C, PDE1A, DRD1, KCNH2, EHMT2

## RICININE
Genes: CSNK1A1

## NISOXETINE HYDROCHLORIDE
Genes: KCNH2

## TODRALAZINE
Genes: CYP1A2

## (-)-ROLIPRAM
Genes: CREBBP, CYP1A2, CYP3A4

## MES304
Genes: NPFFR2, NPFFR1

## CHGB (511-532)
Genes: GPR55

## NISOXETINE
A secondary amino compound that is N-methyl-3-phenylpropan-1-amine substitued at position 3 by a 2-methoxyphenoxy group. (Chemical Entities of Biological Interest Ontology, CHEBI_73410)
Genes: SLC6A2

## TAFAMIDIS
Genes: TTR

